# SPZ1

Organism: Mus musculus
Source: Enrichr library JASPAR PWM Mouse 2025
Set type: genes with a predicted binding motif of a transcription factor near the promoter
Resource: https://jaspar.elixir.no/

Genes (2241):
A3galt2 Aadacl4 Aamdc Aamp Abca8b Abcc3 Dcc Abcd2 Abcd4 Abcg1 Abcg8 Abhd1 Abhd12b Abhd14a Abhd14b Abhd15 Abhd17a Abhd2 Abhd3 Abi2 Ablim1 Acaa1a Acacb Acap2 Acap3
Acbd7 Accsl Ace Acin1 Ackr3 Acot1 Acot7 Acot8 Acot9 Acox3 Acoxl Acr Acsbg2 Acsl4 Acsm1 Acss1 Acvrl1 Adam18 Adam20 Adam28 Adamts14 Adamts7 Adamtsl2 Adamtsl3 Adarb2
Adat3 Adck5 Adcy5 Adcy8 Adcy9 Adgra2 Adgre1 Adgre5 Adgrf3 Adgrg2 Adm2 Adra1a Adra2a Adrb2 Adrm1 Aen Aftph Agap2 Agbl2 Ago3 Agpat1 Agrn Aifm2 Airim Ajm1
Ak1 Akap8l Akr1b10 AKR7L Alas2 Aldh3b1 Aldh3b2 Aldh4a1 Alg8 Alkal2 Alox12 Alox5ap Alpl ALPP Alyref Amh Amtn Ang Angpt4 Ankrd2 Ankrd33 Ankrd33b Ankrd39 Ankrd44 Ankrd9
Ano1 Ano10 Antkmt Antxrl Anxa5 Anxa6 Anxa9 Aoc1 Ap1s1 Ap3b1 Ap4e1 Apaf1 Apeh Apoa5 Apoh Apol6 Apol7a Apold1 Apoo App Aprt Aqp6 Aqp8 Arcn1 Areg
Arfgap2 Arfip1 Arhgap26 Arhgap36 Arhgef1 Arhgef10l Arhgef38 Arhgef9 Arid5a Arl2bp Arl3 Armc12 Arpc1b Arpc3 ARPIN-AP3S2 Arrdc4 Arsg Arvcf Arx Asah2 Asb11 Asb12 Asb17 Asb2 Asb8
Asdurf Asgr2 Asic4 Aspg Asphd2 Aspn Atad3a Atat1 Atf3 Atg14 Atg4a Atg4d Atg9b Atp13a3 Atp1a4 Atp2a1 Atp2a3 Atp2b4 Atp5mj Atp6v0e Atp6v1a Atp6v1b1 Atp6v1g1 Atp8a2 Atpaf1
Atrnl1 Atxn1l Atxn7l1 Auh Aurkaip1 Avpr1a Awat1 Axin2 Axl Azin2 B3galt2 B3gnt3 B3gnt4 B3gnt6 B4galnt4 B4galt1 Bag4 Bank1 Barhl2 Bbox1 Bbs2 Bbs5 Bcl11b Bcl2a1a Bcl2l12
Bean1 Best1 Best2 Best3 Bglap Bgn Blnk Bloc1s2 Bloc1s5 Blzf1 Bmp4 Bmp5 Bmp6 Bms1 BOD1L1 Bpgm Bpifa3 Bpifb2 Brca2 Brcc3 Brd10 Brinp2 Brip1 Brsk2 Bsph1
Btaf1 Btbd17 Btbd19 Btbd2 Btg2 BUB1B-PAK6 C1qc C1ql3 C1qtnf1 C1qtnf3 C1qtnf6 C2cd4d C3ar1 C4a C5ar1 Ca5a Cacna1e Cacna1h Cacna2d3 Cacna2d4 Cacnb3 Cacng1 Calcoco1 Calcr Calhm1
Calhm3 Caln1 Camk2a Capn8 Capns2 Cpb2 Card11 Card14 Carnmt1 Carns1 Cartpt Casp9 Castor1 Catsperg2 Catsperq Cav1 Cby2 Cc2d2b Ccdc120 Ccdc122 Ccdc134 Ccdc175 Ccdc18 Ccdc188 Ccdc201
Ccdc3 Ccdc30 Ccdc33 Ccdc70 Ccdc93 Ccdc9b Ccer1 Ccl17 Ccl19 Ccl2 Ccl27a Ccl5 Ccl8 Ccnb2 Ccnc Ccni Ccnt1 Ccr8 Cd160 Cd163 Cd164l2 Cd200r1 Cd209a Cd247 Cd27
Cd276 Cd300lb Cd300lf Cd34 Cd40 Cd47 Cd52 Cd55 Cd59a Cd79b Cd81 Cd8a Cdadc1 Cdc20b Cdc5l Cdh10 Cdh15 Cdh18 Cdh24 Cdk2ap1 Cdk5 Cdk7 Cdkl2 Cds2 Ceacam18
Cebpb Cebpzos Cel Cela3a Celf5 Cenatac Cenpl CENPS-CORT Cep120 Cep162 Cep295 Cep55 Ces1g CES2 CES3 Cfap141 Cfap157 Cfap46 Cfap70 Cfap73 Cflar Ch25h Chad Champ1 Chchd3
Chchd4 Chd6 Chga Chgb Chlsn Chml Chrd Chrdl2 Chrm1 Chrna4 Chrnb4 Chrne Chst11 Cib2 Cic Cideb Cimip2a Cimip2c Cimip4 Cirbp Cirop Cisd1 Ckap2l Clasp2 Clasrp
Clcn2 Clcnka Cldn15 Cldn2 Cldn20 CLDN34 Cldn4 Clec2d Clec3a CLEC4C Clec4f Cln3 Clpsl2 Clrn1 Cltc Clvs2 Cmc4 Cmip Cmklr1 Cnfn Cnot4 Cnot6 Cnot8 Cobl Cog7
Col3a1 Col4a1 Col4a2 Col6a1 Col6a2 Col6a6 Col9a1 Copg1 Coq10a Cox10 Cox5b Cpa2 Cpne1 Cpne8 Cpped1 Crb2 Creb3l1 Creb3l3 Creb3l4 Creg1 Crhr1 Crip2 Crisp3 Crot Crtac1
Crtc1 Cry1 Crybb1 Cs Cse1l Csf2rb Csf3r Csrp1 Csrp2 Csta1 Cstpp1 Ctdnep1 Ctrb1 Cttnbp2 Ctu1 Cuedc1 Cuedc2 Cwc22 Cxadr Cxcl10 Cxcl12 Cxcr2 Cyb5d2 Cyp11a1 Cyp1a1
CYP21A2 CYP2J2 Cyp2w1 CYP3A5 CYP4F12 CYP4F2 CYP4F8 Cys1 Cyth4 Cytl1 D5Ertd579e D630045J12Rik Dach1 Dbh Dbndd1 Dbx1 Dcaf12l2 Dcaf15 Dcaf17 Dcaf6 Dcakd Dcdc2a Dcn Dcst1 Dcun1d1
Ddit3 DDTL Ddx18 Ddx3y Ddx47 Ddx56 Decr1 Defa6 DEFB132 Dennd11 Dennd1c Dennd2d Dennd6b Deptor Desi2 Dglucy Dhcr24 Dhdds Dhodh Dhrs2 Hrh2 Dhx38 Dhx8 Dip2a Dipk2a
Diras1 Dlc1 Dlgap2 Dlx6 Dmap1 Dmbt1 Dmrta2 Dmtf1 Dnaaf11 DNAH7 Dnajb1 Dnajb11 Dnali1 Dnase2a Dnhd1 Dnm1 Dnm2 Dnph1 Dock1 Dok4 Donson Dop1a Dpep2 Dpep2nb Dpep3
Dph3 Dpp9 Dpt Dpysl5 Dqx1 Draxin Drc11 Drd1 Dsc3 Dse Dspp Dtd1 Dtx4 Dusp12 Dusp21 Dusp28 Dusp4 Dync2i2 Dynll2 DYNLT1 DYNLT2 Dynlt4 Dysf Dzip1l Ear3
Ece2 Eef1a2 Eef1d Eef2k Efcc1 Efna4 Efnb3 Egfl7 Egln2 Ehd2 Ehf Ehhadh Lbp Eid2 Eif1 Eif1ax Eif2ak1 Eif2ak4 Eif4e1b Eif4ebp1 Eipr1 Elapor1 Elfn1 Elp4 Emc4 Emx1
Enc1 Eno1 Eno2 Entpd3 Epha2 Epn1 Epn3 Epop Epx Eras Erbb4 Erc2 Erfl Erg28 Ergic2 Erh Erich3 Erich6b Ermard Ern1 Ern2 ERVFRD-1 Etv2 Eva1c Exo5
Exosc1 Exosc6 Extl1 Extl3 F2r F5 Fa2h Fabp7 Faf2 Faim Fam110a Fam114a1 Fam149a Fam161a Fam162a Fam170b Fam171a2 Fam193b Fam221b Fam222a Fam229b Fam240a Fam241b Fam246a Fam50a
Fam81a Fam89b FAM9B Fanca Fancg Fbf1 Fbp1 Fbxl2 Fbxl3 Fbxl6 Fbxo33 Fbxo39 Fbxo40 Fbxo41 Fbxw2 Fbxw20 Fem1c Fermt1 Fermt3 Fezf2 Fgd2 Fgf10 Fgf16 Fgf21 Fgf6
Fgf8 Fgf9 Fgfr1op2 Fggy Fig4 Fignl1 Fitm2 Fkbp11 Flt3 Flywch2 FMC1-LUC7L2 Fmnl3 Fmo5 Fndc8 Fnip1 Folr2 Foxa1 Foxb1 Foxj1 Foxn1 Foxr2 Fpgs Fpr2 Fra10ac1 Fscn2
Fsd1 Fsip2 Fstl4 Fut1 Fut9 Fxn Fxr1 Fxyd3 Fyco1 G6pc3 Gabra3 Gabrd Gabrr3 Gal3st3 Galnt5 Galp Gapdhs Garin3 Garre1 Gatd1 Gbp6 Gcgr Gch1 Gcm2 Gdf15
Gfra2 Gfy Ggn Ghr Ghrl Gigyf1 Gins2 Gjb5 Gjb6 Gjc2 Gjd2 Gk5 Gkn1 Glb1l3 Gldc Gli2 Glmp Glra3 Gmfg Gna13 Gnai2 Gnal Gnat2 Gnb3 Gng3
Gng8 Gnptg Golgb1 Golm2 Golph3l Golt1a Gp1ba Gp9 Gpa33 Gpd1 Gpr119 Gpr137c Gpr143 Gpr15lg Gpr179 Gpr31 Gpr35 Gpr37l1 Gpr50 Gpr62 Gpr63 Gprasp3 Gprin1 Gps1 Gpsm2
Gpx3 Gpx6 GRAPL Grb2 Grhpr Grik1 Grin2b Grin3a Grwd1 Gsc2 Gsdma Gsdmc Gsg1l2 Gsta5 Gstm1 Gtf2f1 Gtf2ird1 Gtf3c1 Gtf3c2 Gucy1a2 Gucy2d Gxylt1 Gzmb H1f5 H1f6
H1f8 H2ab2 H2ac4 H2aj H2al3 H2bc13 H2bc4 H4C15 Haao Hacd4 Hal Hao1 Hbegf Hbq1a Hccs Hcfc1r1 Hcst Hdac5 Hdgfl1 Heca Helq Helz Hes2 Hexa Hgh1
Hhipl1 Hid1 Hip1r Hipk4 Hnf1a Hnrnpr Hoatz Homer2 Hook3 Hoxb4 Hoxd1 Hpn Hpx Hrc Hrnr Hs3st4 Hsd17b1 Hsd17b12 Hsd17b8 Hsd3b1 HSFY1 Hsp90ab1 Hspa2 Hspa4 Hspb7
Hspb8 Hspbap1 Hspe1 Hsph1 Htr1a Htr1b Htra3 Hyal2 Hydin Hyls1 Iars2 Iba57 Icam2 Idh1 Idh3a Idh3b Idua Iffo1 Ifi211 Ifna7 Ifnl2 Ift122 Ift46 Igf2bp1 Igf2bp2
Igfals IGFL4 Igsf1 Igsf10 Iho1 Ikbip Ikzf1 Il11ra1 Il15 Il18bp Il1r1 Il1rapl2 Il1rl1 Il21r Il24 Il25 Il2rg Il31 Il31ra Immp1l Ina Inafm2 Ing4 Ing5 Inhbc
Inhbe Inmt Inpp5a Inpp5b Inpp5j INS Insyn1 Ints13 Ints6l Ip6k2 Ipmk Ipo13 Ipo8 Iqcf3 Iqcf5 Iqcg Iqgap3 Iqsec3 Irak1bp1 Irf5 Irf7 ISOC2 Itfg2 Itm2a Ivns1abp
Iws1 Jak2 Jhy Jmjd6 Jmjd8 Jph4 Kank2 Kank3 Kat14 Katnip Kbtbd12 Kcna1 Kcna2 Kcna4 Kcnab2 Kcnc1 Kcne1 Kcne2 Kcne4 Kcnh8 Kcnj14 Kcnj8 Kcnmb3 Kctd11 Kctd8
Kdm4b Kdm6a Kdm6b Khdrbs3 KIAA0586 Kif3b Kif3c Kif4-ps Kif7 Kirrel2 Kirrel3 Kiss1r Kiz Klhl10 Klhl14 Klhl20 Klhl34 Klhl6 Klhl8 Klk1 Klk10 Klk6 Klk8 Klrb1 Klrc1
Kmt2a Kncn Krit1 Krt15 Krt17 Krt19 Krt4 Krt7 Krt73 Krt8 Krt84 Krt9 KRTAP10-11 Krtap11-1 KRTAP13-3 Krtap16-1 Krtap29-1 Krtap3-1 Krtap4-1 KRTAP4-12 KRTAP4-3 KRTAP4-5 KRTAP5-11 Krtap5-2 Krtdap
Ksr2 Kti12 L1cam Lalba Lama4 Larp1b Lca5l Lcmt2 Lcn10 Lcn2 Ldlrad4 Lenep Lgals12 Lgals3 Lgr6 Lhfpl3 Lhfpl6 Lhx2 LILRB5 Limk1 Lingo1 Lipi Lmntd2 Lmo7 Lnpk
LOC107987479 Lonp1 Loxhd1 Loxl1 LPA Lpar4 Lpin2 Lrrn4 Lrfn3 Lrp12 Lrp2 Lrrc24 Lrrc30 Lrrc31 LRRC37A2 Lrrc43 Lrrc45 Lrrfip2 Lrriq1 Lrrk1 Lsamp Lsm1 Lta Ltbr Ltf
Ltk Lum Lvrn Lxn Ly6e Ly6g6f LY6S Lypd5 Lypd8 Lzts1 Lzts2 M6pr Mab21l1 Mab21l2 Mab21l4 Mad2l1bp Mad2l2 Madd Magea10 Mageb6-ps Mal2 Maneal Mansc4 Map1b Map2k5
Map3k3 Map3k5 Map3k9 Map4k3 Map4k5 Map7 Mapkapk3 Mapre2 Marchf10 Marchf11 Marchf6 Marcksl1 Mat2b Mb21d2 Mbd4 Mboat1 Mbtd1 Mc3r Mcam Mcmbp Mdh2 Mecp2 Meis3 Mesp2 Metap1
Metap1d Metap2 Mettl23 Mettl8 Mex3d Mfap5 Mfsd2a Mia3 Mical2 Mical3 Micall1 Mief2 Mki67 Mllt10 Mlst8 Mmab Mmachc Mnmip1 Mns1 Mob3c Mocs1 Mogat1 Mogat2 Morn3 Mpg
Mphosph9 Mpig6b Mpl Mpp2 Mpp7 Mpz Mrap MRFAP1L1 Mrgprg Mrgprx1 Mroh2b Mroh9 Mrpl13 Mrpl14 Mrpl32 Mrpl33 Mrpl37 Mrpl46 Mrpl47 Mrpl49 Mrps18c Mrps34 Mrps5 Ms4a18 MS4A6A
Msantd5 Msl2 Msmb Mt4 Mta1 Mtap Mtbp Mterf3 Mtfr1 Mtnr1b Mtrfr Muc17 Muc19 Musk Mx1 Mxra8 Myadml2 Mybpc3 Mycbp2 Mycl Mycn Myct1 Myf6 Myh10 Myh7
Myh7b Myl6b Mylip Myo18b Myo1f Myo7a Myof Myom2 Mypop Myrf Mysm1 N4bp1 N4bp2 Naa38 Naa50 Nabp2 Naca Nacc2 Nagpa Nanos1 Nanos3 Nanp Napsa Nat8 Nat9
Nbdy Ncapg Ncbp1 Ncf1 Nck2 Ncln Ncoa5 Ncr1 Ndor1 Ndrg2 Ndrg3 Ndst3 Ndufa7 Ndufb10 Ndufb8 Necap1 Nek10 Nek11 Nelfe Neurod2 Nfrkb Nherf4 Nhlrc1 Nhlrc3 Nhsl1
Ninl Nipal1 Nipsnap3a Nlgn2 Nlrp10 Nlrp4e Nlrp9b Nmral1 Nmt1 Nmu Nobox Nol10 Nol3 Nol7 Nono Nostrin Noto Npc1 Npepl1 Npm2 Nprl2 Nps Nqo1 Sf1 Nrbf2
Nrsn2 Nrxn1 Nrxn2 Nsg2 Nt5c3b Nt5dc1 Ntf5 Ntn5 Nubp2 Nudt11 Nudt13 Numbl Nup210 Nup214 Nup85 Nwd2 Nxf2 Nyx Oas1b Ociad1 Ocm Odad2 Odaph Odf2 Odr4
Ola1 Olfm2 Olfml3 Olig2 Onecut1 OPN1MW3 Opn3 Oprd1 Oprm1 Or10a3 Or10ad1 OR10AG1 Or10g3 Or10g6 Or10j5 Or10q1 Or11h7 OR13H1 OR14A2 OR14C36 Or14j1 Or1b1 Or1s2 OR2A1 Or2a14
Or2ag2 OR2AJ1 OR2AK2 OR2AP1 Or2h1 OR2T5 Or2w1 Or2y1 Or3a1 OR4A16 Or4c15 OR4C16 OR4C46 Or4d1 OR4X2 Or51f1 OR51V1 Or52b6 Or52n2 Or52p1 Or52r1 Or52w1 Or5an1 Or5b3 Or5d18
OR5H15 OR5L1 OR5P2 OR5P3 OR5T2 Or5v1 OR5W2 Or6a2 Or6b3 Or6c74 Or6n2 OR7A17 OR7D4 OR7E24 OR7G1 Or8a1 Or8b4 Or8d1 Or8d2 OR8G5 OR8H3 Or8k3 OR8K5 Or9i1 Osbpl9
Oscar Osr1 Otol1 Otop1 Otop3 Mia Ovca2 Ovgp1 Ovol2 P2rx6 P2ry1 P2ry12 Pa2g4 Pacrg Pacsin1 Palm Pam16 Pank2 Panx3 Paox Papln Pard3 Parp3 Pate2 Pax9
Paxx Pbld1 Pcare Pcca Pcdh10 PCDH11Y Pcdh15 Pcdha3 Pcdhac2 Pcdhb5 Pcdhga5 Pcgf1 Pck2 Pcmtd2 Pcnx3 Pcp4l1 Pcsk2 Pcsk7 Pcsk9 Pdcd1 Pdcd1lg2 Pde11a Pde7a Pde9a Pdhx
Pdia2 Pdk3 Pdlim4 Pdpk1 Pdss1 Pdxk Pdzd2 Pdzk1ip1 Pet117 Pex14 Pfdn4 Pfkfb1 Pfkfb4 Pgap1 Phactr1 Phf11 Phf8 Phtf2 Phykpl Pierce1 Pierce2 Pigo Pigu Pik3ap1 Pik3r2
Pik3r5 Pikfyve Pim2 Pinlyp Pitrm1 Pkia Pkn1 Pkp3 Pla2g10 Pla2g12b Pla2g2e Pla2g4c Pla2g4d Pla2g4e Pla2g4f Plac1 Plb1 Plbd1 Plcd4 Plcxd3 Pld4 Plek Plekha4 Plekhb1 Plekhg6
Plin4 Plppr3 Plppr4 Plscr1 Plxdc2 Plxna2 Plxnb1 Plxnb3 Pmel Pmepa1 PMF1-BGLAP Pmis2 Pmm2 Pmpcb Pnkd Pnma8c Pnpla2 Pnpla6 Pnrc1 Poglut3 Polr1b Polr2h Polr2l Potefam1 Pou2af1
Pou3f3 Ppa1 Ppara Ppdpf Ppfibp2 Pphln1 Ppic Ppil2 Ppm1e Ppm1h Ppp1r15a Ppp1r17 Ppp1r1c Ppp1r21 PPP1R2B Ppp1r3a Ppp1r8 Ppp1r9b Ppp2ca Ppp2cb Ppp3ca Ppp3cc Ppp4r3c1 Ppy PRAMEF7
Prkca Prkcd Prkdc Prkg1 Prkn Prl Prlh Prm2 Prnp Prok2 Prokr2 Proser1 Prph2 Prr22 Prrc1 Prrc2a Prss16 Prss2 Prss38 Prss56 Prxl2a Psma2 Psmb3 Psmd5 Psmd7
Psme1 Psmf1 Psmg4 Pstpip1 Ptcd1 Ptdss2 Pter Ptgds Ptger2 Ptges Ptges2 Ptgr2 Ptk7 Ptp4a2 Ptp4a3 Ptpn20 Ptprd Ptpre Ptprg Pusl1 Pwp2 PWWP4 Pxk Pmp22 Pycr1
Pyroxd1 Qpctl Qrfpr Qrsl1 Qtgal Rab12 Rab1b Rab2b Rab33a Rab33b Rab3b Rab3il1 Rab43 Rab5c Rabac1 Rad54b Ran Rarres2 Rasal3 Rasef Rasip1 Rasl10b Rassf1 Rassf2 Rassf7
Raver1 Rbm47 Rbms2 RBMY1D Rbpms2 Rcan2 Rcan3 Rcc2 Rccd1 Rd3 Rdh11 Rdh16 Rdh8 Rec114 REG1B Rerg Ret Rexo4 Rfng Rfx1 Rfx3 Rgs9bp Rhou Ribc2 Ric3
Ric8b Riiad1 Rimbp2 Rimoc1 Ripply1 Rnase1 Rnase9 Rnaseh2a Rnf145 Rnf167 Rnf168 Rnf224 Rnf26 Rnf41 Rnf7 Rnft1 Rock1 Rogdi Rorb Rp1l1 Rpe65 Rplp2 Rpp38 Rps20 Rps28
Rps6ka2 Rrad Rragc Rrp15 Rrp7a Rrp9 Rskr Rsph14 Rsrc1 Rtf2 Rtl8c Rtn3 Rtn4ip1 Rufy2 Rufy4 Runx1t1 Ruvbl2 Rxfp4 Rxrb Ryr1 S100a11 S100a4 S100a9 S100b S1pr3
Sack1c Sack1f Sack1g Sall1 Sall3 Samd4 Samd7 Samd8 Sar1a Saraf Sarnp Sars1 Sash1 Saxo4 Sbds Sbno2 Scamp4 Scand1 Scaper Scara3 Cd36 Scarf1 Scart1 Scd1 Scfd2
Scg5 SCGB1C2 Scmh1 Scnn1g Sco2 Scrn1 Scrt1 Scube2 Scyl1 Scyl3 Sdc2 Sdhb Sec14l2 Sec14l3 Sec14l5 Sec22a Sec24c Sec63 Sectm1b Selenbp1 Selenom Selenop Selenov Sema3b Sema4b
Sema4d Sema4f Sema6a Sema6d Sephs2 Septin12 Septin6 Serbp1 SERPINA1 Serpina1f SERPINA3 SERPINB1 SERPINB3 Serpinb6a Serpinb9 Serpind1 Serpinf1 Sertm2 Setd1b Setdb1 Aig1 Sfrp4 Sftpd Sfxn3 Sgca
Sgf29 Sgk3 Sgms1 SGO2 Sh2d3c Sh2d6 Sh3glb1 Shbg Shmt1 Shoc2 Siah2 Siglecl1 Sirpb1a Skic2 Slamf6 Slamf7 Slc10a4 Slc12a1 Slc12a4 Slc15a1 Slc16a13 Slc16a8 Slc17a1 Slc19a1 Slc19a2
Slc19a3 Slc1a6 Slc22a13 Slc22a15 Slc22a2 SLC22A9 Slc23a1 Slc23a3 Slc24a4 Slc24a5 Slc25a15 Slc25a23 Slc25a3 Slc25a34 Slc25a43 Slc26a7 Slc27a1 Slc29a2 Slc2a7 Slc30a1 Slc34a1 Slc34a2 Slc34a3 Slc35a3 Slc35f2
Slc36a3 Slc37a1 Slc37a4 Slc38a1 Slc38a12 Slc38a3 Slc38a4 Slc38a5 Slc39a7 Slc43a2 Slc44a1 Slc46a3 Slc48a1 Slc4a2 Slc4a3 Slc50a1 SLC52A1 Slc5a11 Slc5a8 Slc5a9 Slc60a1 SLC60A2 Slc66a1 Slc6a1 Slc6a20b
Slc72a1 Slc75a1 Slc7a8 Slc9a3 Slc9a7 Slc9a9 Slc9b2 Slco2b1 SLFN11 SLFN12L Slitrk2 Slitrk4 Slmap Slpi Slurp1 Smarcb1 Smarcc2 Smarcd3 Smc1a Smc1b Smco2 Smim14 Smim26 Smim30 Smim44
Smim9 Smpd1 Smurf1 Smyd5 Snapc2 Snapc5 Snca Snd1 Snrnp70 Snrpa Snrpd2 Snx27 Snx31 Snx33 Snx6 Soat2 Sostdc1 Sox11 Sox6 Sox8 Sp8 Spag4 Spag6 Spag7 Spam1
Spata2 Spata20 SPATA31F1 Spata31g1 Spata31h1 Spc24 Spdef Specc1l Spem3 Spesp1 Sphk2 SPIN2B Spin4 Spink2 SPINK9 Spmip11 Spns1 Spock2 Spon2 Spop Sppl2a Sppl2c Spred3 Sprr3 Sprr4
Sptan1 Sptbn4 Sptbn5 Sptssa Srd5a1 Srd5a3 Srgap2 Srms Srp19 Srp68 Srp9 Srpk3 Srrm1 Srsf1 Srsf3 Ssh3 Sspn Ssr2 Sst Sstr1 SSX4B St3gal3 St6gal2 Stab1 Stat5b
Stc2 Stim1 Stim2 Stk17b Stk32b Stk39 Stmn1 Stmnd1 Stoml3 Stox2 Strip2 Stx16 Styxl1 Suco Sult2a1 Sun1 Supt16 SUPT20HL2 Susd1 Susd3 Susd4 Sv2b Sv2c Svopl Syce1
Sycp3 Sympk Syndig1l Syngap1 Syngr4 Sys1 Syt2 Syt5 Syt8 TAAR8 Tac2 Tacr1 Taf1c Tagap Tagln3 Tango2 Taok2 Tarm1 Tas1r3 TAS2R13 TAS2R14 Tas2r142-ps5 Tasor2 Tbc1d15 Tbc1d2b
Tbc1d30 Tbcc Tbpl2 Tbx20 Tbxa2r Tc2n Tcaim Tcerg1l TCL1B TCP10L TCP11X1 Tctn1 Tekt1 Tektl1 Tenm4 Tent5c Tent5d Terb1 Tes Tesk1 Tesmin Tex19.1 Tex29 Tex38 Tex47
Tfdp2 Tfe3 Tfeb Tfip11 Tfpi2 Tfrc Tgfb1i1 Tgif1 Tgm4 Them5 Them6 Thrb Thsd7a Thsd7b Thumpd2 Tie1 Tigd3 Tigit Timm29 Timm44 Timm9 Timp2 Tirap Tlk1 Tm4sf1
Tm9sf3 Tmbim1 Tmc6 Tmc8 Tmco6 Tmed5 Tmem144 Tmem151b Tmem164 Tmem17 Tmem178 Tmem184a Tmem185a Tmem186 Tmem200a Tmem203 Tmem214 Tmem215 Tmem218 Tmem229a Tmem247 Tmem266 Tmem275 Tmem276 Tmem278
Tmem39a Tmem60 Tmem71 Tmem72 Tmem82 Tmem89 Tmem8b Tmem94 Tmigd1 Tmod4 Tmprss12 Tmub1 TNFRSF10D Tnfrsf13c Tnfrsf4 Tnni1 Tnp1 Tns2 Top3a Tor4a Tox4 Tpgs1 Tph1 Tpi1 Tpk1
Tpm2 Tpm3 Tpm4 Tpsb2 Tpsg1 Tpte Traf3 Trappc9 Trarg1 Treml4 Trh Triap1 Trim26 Trim42 Trim47 Trim50 Trim63 Trim66 Triobp Trmo Trmt13 Trmt44 Trmu Trp53i13 Trp53inp2
Trp53rkb Trpa1 Trpm4 Trpm7 Tsc22d4 Tsfm Tslp Tspan12 Tspan32 Tspan4 Tsr3 Tstd2 Ttk Ttc27 Ttc36 Ttf2 Ttll1 Ttll11 Ttll9 Ttyh3 Tubb4a Tubb6 Tube1 Tubgcp5 Tut1
Txlng Txn2 Txndc16 Txnip Txnl1 Txnl4b Tyms Tyw5 Uba3 Ube2d1 Ube2h Ube2k Ube2o Ube2q1 Ube2u Ube2z Ubiad1 Ubl4a Ubp1 Ubtd1 Ucp2 Ugdh Ugt1a7c Ugt3a2 Ugt8a
Ulk3 Unc119 Unc13a Unc13c Unc13d Unc80 Ung Unk Upf1 Upf3a Upk3bl Upp1 Uprt Uqcc6 Uqcrc2 Uqcrfs1 Urgcp Ush1g Usp24 Usp44 Usp46 Usp47 Utp18 Utp20 Utp25
Utp6 Uxt Vat1l Vcp Veph1 VN1R5 Vpreb1a Vps13b Vps37c Vsig10l Vsig10l2 Vsig2 Vsx1 Vta1 Vtcn1 Vti1a Vwa5a Wac Was Wasf3 Washc3 Wasl Wbp2 Wbp2nl Wdr20
Wdr45b Wdr73 Wdr81 Wdr83 Wfdc1 Wfdc8 Wnk2 Wnt10b Wnt2 Wnt9b Wscd2 Wtap Xaf1 Xk Xpr1 Xrcc1 Xrcc4 Xrcc5 Yeats4 Yipf2 Yipf6 Ypel1 YY1AP1 Zap70 Zbtb14
Zbtb24 Zbtb32 Zbtb46 Zbtb47 Zbtb7c Zc3h10 Zc3h12c Zc3h14 Zc3h18 Zc3hav1 Zcchc12 Zcrb1 Zdhhc12 Zdhhc16 Zeb1 Zfand5 Zfp202 Zfp260 Zfp276 Zfp341 Zfp365 Zfp36l2 Zfp407 Zfp503 Zfp592
Zfp641 Zfp654 Zfp661 Zfp667 Zfp668 Zfp74 Zfp770 Zfp804a Zfpm1 Zftraf1 Zkscan4 Zmat4 Zmpste24 ZNF169 ZNF233 ZNF334 ZNF34 ZNF395 ZNF429 ZNF469 ZNF561 ZNF570 ZNF597 ZNF605 ZNF627
ZNF646 ZNF688 ZNF724 ZNF747 ZNF780A ZNF791 ZNF839 ZNF845 Znrd2 Zp3 Zp4-ps Zrsr2 Zswim4 Zyg11b Zzef1
